Organism: Canis lupus familiaris
Source: Gene Ontology annotations
Aspect: molecular function
Evidence codes: IBA biological aspect of ancestor; IEA electronic annotation

Genes annotated directly (1):
- AUH: enables, IBA; IEA

GO term: methylglutaconyl-CoA hydratase activity
Catalysis of the reaction: (S)-3-hydroxy-3-methylglutaryl-CoA = trans-3-methylglutaconyl-CoA + H2O.
Identifier: GO:0004490
Parent terms: is a hydro-lyase activity
